# Congenital lipoid adrenal hyperplasia

Organism: Homo sapiens
Source: Enrichr library Rare Diseases AutoRIF ARCHS4 Predictions
Set type: genes associated with a disease
Resource: https://amp.pharm.mssm.edu/geneshot/

Genes (200):
ABCD1 ACAA1 ACADVL ACO1 ACP2 ACSM5 ACSS2 ADH1B ADIPOR2 AGFG2 AGPAT2 ALAS1 ALB ALDH2 ALDH3A2 ALDH4A1 AMBP AMDHD1 ANAPC2 ANO6 AOC3 AOX1 APH1A APOC1 APOC2
APOC4-APOC2 APOE APOH ASGR2 ATRN AVPR1A BLTP2 BOK C2 C2CD2 C3 C4A C4B C7 CEBPA CEBPB CERS2 CES1 CIMIP2B CLCN7 CLPTM1 CLUH CPB2 CTDSP1 CTSA
CTSD CYP11A1 CYP11B1 CYP17A1 CYP21A2 CYP27A1 DHCR24 DHCR7 DNM2 EPHX1 F7 FCGRT FDX1 FDXR FLII FOSL2 FOXO4 FTCD FURIN GAA GAK GASK1B GJB1 GLUD1 GLYCTK
GNRHR GNS GPAM GRAMD1B GRINA GRN GSTA1 H6PD HAO1 HGD HPD HS1BP3 HSD3B2 INHA INPPL1 ISY1-RAB43 ITIH1 ITIH3 KCNQ1 KHNYN KIAA2013 LAMP1 LDLR LONP1 LRP5
LSS LYVE1 MAN2B1 MAP3K5 MAT1A MC2R MGAT1 MGAT4B MOGS MRAP MST1 NAGLU NOP9 NR5A1 NRK NUCB1 OAF OGFR ORM2 ORMDL3 OSGIN1 P4HB PACSIN2 PAH PC
PCYT2 PDXK PEG3 PHRF1 PLXNB2 PNPLA2 POR PPIF PPP6R2 PROC PRODH2 RAB20 RAB5C RARRES2 RBP4 RETSAT REXO1 RP11-903H12.5 RRBP1 RUSF1 RXRA SAA4 SCAP SCARB1 SDF4
SEC16B SERPINA1 SERPINA4 SERPINA5 SERPIND1 SERPINF1 SERPINF2 SLC22A1 SLC22A7 SLC23A2 SLC26A1 SLC38A10 SLC38A3 SLC39A14 SLC39A7 SLC47A1 SLC4A2 SLC8B1 SMG5 SNTB1 SOAT1 SQSTM1 SRXN1 ST3GAL4 STAR
SULT2A1 SUPT6H SURF4 TAOK2 TBC1D2B TBC1D9B TBX3 TF TGFBR3 TLN1 TMBIM1 TMEM259 TMEM63B TMT1A TNS3 TNXA TOM1 TPCN1 TSKU TST UGT1A4 UPF1 VTN WDR81 ZSWIM8
